Organism: Rattus norvegicus
Source: Alliance of Genome Resources disease annotations
Evidence codes: IEA electronic annotation

Associated genes (1):
- Sptlc2 (serine palmitoyltransferase, long chain base subunit 2): implicated via orthology, IEA based on SPTLC2 (Hsa)

Disease: hereditary sensory and autonomic neuropathy type 1C
A hereditary sensory and autonomic neuropathy type 1 that has material basis in heterozygous mutation in the SPTLC2 gene on chromosome 14q24.
Identifier: DOID:0070157
Synonyms: hereditary sensory and autonomic neuropathy, type IC; hereditary sensory and autonomic neuropathy, type IC, severe; hereditary sensory neuropathy type 1C; hereditary sensory neuropathy, type IC; HSAN1C; HSAN IC
Parent terms: is a hereditary sensory and autonomic neuropathy type 1
